Phenotype: increased activation of S-phase DNA damage checkpoint
Species: Schizosaccharomyces pombe
Database: PomBase single-locus phenotype annotations
Description: A cell cycle checkpoint phenotype in which the incidence of mitotic cell cycle arrest or delay due to regulation by the mitotic S-phase DNA damage checkpoint is greater than in wild type under any specified set of conditions.
Identifier: FYPO:0008162
Parent terms: is a abnormal S-phase DNA damage checkpoint; is a increased mitotic DNA damage checkpoint activation

Genes whose perturbation gives this phenotype (2):
- top3 (DNA topoisomerase III): top3-134 (unknown, Not assayed or wild type, Other) PMID:15340008
- hst4 (histone deacetylase, Sirtuin family, NAD-dependent Hst4): hst4delta (deletion, Other) PMID:18344406
